TADA1 (Homo sapiens): relations recorded in MSigDB transcription factor motif sets

TADA1 has its expression controlled by ARNT; MAX; MYC; PITX2; SP1; SREBF1.